Life stage: adult Ce (part 3 of 4)
Species: Caenorhabditis elegans
Database: WormBase development annotations
Description: The stage that begins when a C.elegans individual is fully-developed and has reached maturity.
Identifier: WBls:0000041
Parent terms: is a nematode adult; part of postembryonic Ce
Child terms with annotated genes: adult male Ce (3); adult hermaphrodite Ce (103)

Genes expressed at this stage, continued:
- smf-2: WBPaper00035485
- smf-3: WBPaper00006525; WBPaper00035485
- smi-1: WBPaper00028478
- smo-1: WBPaper00006525; WBPaper00024467
- smoc-1: WBPaper00055882
- smp-1: WBPaper00005258; WBPaper00013415
- smp-2: WBPaper00005258; WBPaper00013415
- snap-29: WBPaper00005281; WBPaper00038394
- snf-11: WBPaper00006525; WBPaper00024600
- snf-12: WBPaper00038424
- sng-1: WBPaper00039786
- snpc-1.3 (SNAPc (Small Nuclear RNA Activating Complex) homolog): WBPaper00027758; WBPaper00029055
- snr-1: WBPaper00005457; WBPaper00006525; WBPaper00026926
- snr-5: WBPaper00005457; WBPaper00006525
- snt-1: WBPaper00001750
- snx-1: WBPaper00006525; WBPaper00035888
- somi-1: WBPaper00040280
- sop-2: WBPaper00005924; WBPaper00006514
- sor-3: WBPaper00028988
- sox-2 (HMG box domain-containing protein;Transcription factor sox-2): WBPaper00006525; WBPaper00042262
- spc-1: WBPaper00054984
- spd-2: WBPaper00013411; WBPaper00045959
- spd-5: WBPaper00005565
- spe-11: WBPaper00002383
- spe-12: WBPaper00003531
- spe-18 (Prion-like-(Q/N-rich)-domain-bearing protein): WBPaper00061034
- spe-26: WBPaper00002181
- spe-27: WBPaper00002446
- spe-39: WBPaper00006130
- spe-4: WBPaper00003351
- spe-44: WBPaper00041071
- spl-1: WBPaper00005941
- spn-4: WBPaper00005822; WBPaper00027758
- spon-1: WBPaper00006525; WBPaper00032007
- spp-1 (Saposin B-type domain-containing protein): WBPaper00031463
- spp-14: WBPaper00000873
- spp-9: WBPaper00060063
- spr-3: WBPaper00005903
- spr-4: WBPaper00045043
- spr-5: WBPaper00005564
- spv-1: WBPaper00048842
- sqr-1 (G-protein coupled receptors family 1 profile domain-containing protein;Putative G-protein coupled receptor F59B2.13): WBPaper00002318; WBPaper00002319
- sqst-1: WBPaper00006525; WBPaper00044020
- sqt-1: WBPaper00001951; WBPaper00002512; WBPaper00003774
- sqt-3: WBPaper00000746; WBPaper00002512; WBPaper00027067
- sra-36: WBPaper00006525; WBPaper00051453
- srd-1: WBPaper00002314; WBPaper00004878
- srf-3: WBPaper00024246
- srgp-1: WBPaper00006525; WBPaper00037900
- srj-54 (Serpentine Receptor, class J): WBPaper00055982
- srp-1: WBPaper00006525; WBPaper00038444; WBPaper00036040
- srp-2: WBPaper00006476; WBPaper00006525
- srp-3: WBPaper00027205
- ssu-1: WBPaper00027189
- sta-1: WBPaper00006525; WBPaper00027021; WBPaper00028315; 1 more
- sta-2: WBPaper00038424
- stau-1: WBPaper00006525; WBPaper00041771
- sth-1: WBPaper00025069
- stip-1: WBPaper00029100
- stn-1 (Syntrophin-1): WBPaper00006127; WBPaper00006525
- str-2: WBPaper00004878; WBPaper00028339
- str-3: WBPaper00004878
- strm-1: WBPaper00034639
- such-1: WBPaper00037671
- suf-1: WBPaper00002427
- sun-1: WBPaper00006526
- sup-1: WBPaper00041593
- sup-26: WBPaper00037660
- sup-35: WBPaper00029055; WBPaper00033464
- sup-37: WBPaper00041001
- sup-9: WBPaper00006135
- suro-1: WBPaper00037824
- sut-1: WBPaper00030773
- swan-1: WBPaper00028497
- swm-1: WBPaper00055797
- swt-3: WBPaper00006525; WBPaper00036040; WBPaper00051525
- syd-1: WBPaper00005543
- syp-1: WBPaper00005462
- T03G6.3: WBPaper00006525; WBPaper00038444; WBPaper00036040
- T04A6.1: WBPaper00006525; WBPaper00031003
- T14B1.1: WBPaper00002319; WBPaper00027076
- T26A8.4 (C3H1-type domain-containing protein): WBPaper00055322
- tat-1: WBPaper00037899
- tat-2: WBPaper00006525; WBPaper00040902; WBPaper00032240
- tat-3 (Phospholipid-transporting ATPase): WBPaper00032240
- tat-4 (Phospholipid-transporting ATPase): WBPaper00032240
- tat-5: WBPaper00032240
- tat-6 (Phospholipid-transporting ATPase): WBPaper00062065
- tax-2: WBPaper00002584; WBPaper00006525
- tax-4: WBPaper00002585; WBPaper00006525
- tax-6: WBPaper00005483; WBPaper00006525; WBPaper00024454
- tba-1: WBPaper00002176; WBPaper00002275
- tba-2: WBPaper00001859
- tba-6: WBPaper00013115
- tbb-2: WBPaper00006305; WBPaper00006525; WBPaper00027758
- tbc-18: WBPaper00006525; WBPaper00025169
- tbc-2: WBPaper00034674
- tbc-7: WBPaper00065265
- tbg-1: WBPaper00028890
- tbh-1: WBPaper00006525; WBPaper00027758; WBPaper00062153
- tbx-2: WBPaper00006381; WBPaper00027631; WBPaper00028546; 2 more
- tct-1 (Translationally-controlled tumor protein homolog): WBPaper00032999; WBPaper00038444
- tdp-1: WBPaper00040603
- ten-1: WBPaper00006525; WBPaper00036313
- tes-1: WBPaper00006525; WBPaper00064685
- tiam-1: WBPaper00006525; WBPaper00041074
- tlp-1: WBPaper00005188; WBPaper00029055
- tmem-135: WBPaper00006525; WBPaper00037872
- tmie-1: WBPaper00006525; WBPaper00038444; WBPaper00036040
- tni-1: WBPaper00006358; WBPaper00025009
- tni-3: WBPaper00006358; WBPaper00025009
- tni-4: WBPaper00006358; WBPaper00025009
- tofu-6: WBPaper00028911
- tph-1: WBPaper00003903; WBPaper00031671
- tpst-1: WBPaper00024673
- tra-1: WBPaper00005055; WBPaper00006525; WBPaper00028763; 3 more
- tra-4: WBPaper00028554; WBPaper00029055
- trak-1: WBPaper00031987
- trd-1: WBPaper00046112
- trr-1: WBPaper00013412
- trx-1: WBPaper00006525; WBPaper00026964; WBPaper00026991
- try-5: WBPaper00040451
- tsp-15: WBPaper00024872
- tsp-17: WBPaper00046082
- tsp-21: WBPaper00046810
- tth-1: WBPaper00006525; WBPaper00023907
- ttn-1: WBPaper00005546; WBPaper00006525
- ttr-33: WBPaper00053620
- txdc-9 (Thioredoxin domain-containing protein 9): WBPaper00006406; WBPaper00006525
- tyms-1: WBPaper00026791
- uba-1: WBPaper00027076; WBPaper00038444
- ubc-25: WBPaper00005882
- ubq-1: WBPaper00001535
- ubq-2: WBPaper00002284
- ubxn-1: WBPaper00029386
- ubxn-2: WBPaper00006525; WBPaper00029386
- ubxn-3 (UBX domain-containing protein 3): WBPaper00029386
- ubxn-4: WBPaper00029386
- ubxn-6: WBPaper00006525; WBPaper00029386
- ucp-4: WBPaper00050158
- uev-1: WBPaper00037956
- ufc-1: WBPaper00002318; WBPaper00038444
- ufd-2: WBPaper00024334
- uggt-1: WBPaper00006525; WBPaper00027758; WBPaper00040397
- uggt-2: WBPaper00040397
- ulp-4: WBPaper00045692
- umps-1: WBPaper00035924
- unc-1: WBPaper00003828
- unc-103: WBPaper00005799
- unc-104 (Kinesin-like protein unc-104): WBPaper00006525; WBPaper00049242
- unc-108: WBPaper00006525; WBPaper00031470; WBPaper00031498
- unc-112: WBPaper00004212
- unc-119 (Protein unc-119): WBPaper00002306
- unc-120: WBPaper00006525; WBPaper00028867
- unc-129 (BMP-like protein unc-129): WBPaper00006525; WBPaper00027076; WBPaper00031543; 1 more
- unc-130: WBPaper00004380
- unc-17 (Vesicular acetylcholine transporter unc-17): WBPaper00005027
- unc-18: WBPaper00001821
- unc-2: WBPaper00006005; WBPaper00006525
- unc-23: WBPaper00048629
- unc-27: WBPaper00006358; WBPaper00025009; WBPaper00027335
- unc-3: WBPaper00032217; WBPaper00046717
- unc-31 (Calcium-dependent secretion activator): WBPaper00064629
- unc-32: WBPaper00002318; WBPaper00004601
- unc-37: WBPaper00006525; WBPaper00036225
- unc-39: WBPaper00006525; WBPaper00024327; WBPaper00029055; 1 more
- unc-4: WBPaper00006176; WBPaper00029055; WBPaper00044613
- unc-44: WBPaper00006525; WBPaper00050654
- unc-51: WBPaper00002050
- unc-53: WBPaper00005353; WBPaper00032514
- unc-54: WBPaper00005281; WBPaper00006525; WBPaper00026926
- unc-59: WBPaper00006087; WBPaper00058988
- unc-60: WBPaper00005168; WBPaper00005824
- unc-62: WBPaper00005629; WBPaper00035102; WBPaper00042092; 1 more
- unc-68: WBPaper00005595
- unc-70: WBPaper00006525; WBPaper00054984
- unc-71: WBPaper00002626
- unc-75: WBPaper00006029
- unc-78: WBPaper00006525; WBPaper00038403
- unc-83: WBPaper00005053; WBPaper00006525
- unc-84: WBPaper00005172
- unc-85: WBPaper00031891
- unc-86: WBPaper00001357; WBPaper00044605; WBPaper00053860
- unc-94: WBPaper00006525; WBPaper00041277
- unc-96: WBPaper00027703
- unc-97: WBPaper00003361; WBPaper00006525
- unc-98: WBPaper00005938; WBPaper00029055
- upb-1: WBPaper00037116
- utx-1: WBPaper00041072
- vab-19 (ANK_REP_REGION domain-containing protein): WBPaper00006290
- vab-3: WBPaper00006525; WBPaper00029055; WBPaper00031561; 1 more
- vab-7: WBPaper00005153; WBPaper00029055
- vang-1: WBPaper00040810
- vbh-1: WBPaper00006525; WBPaper00041165
- vdac-1: WBPaper00006525; WBPaper00028365
- vem-1: WBPaper00024484
- ver-1 (Protein ver-1): WBPaper00005430
- vglu-2: WBPaper00058928
- vha-12: WBPaper00006525; WBPaper00040818
- vha-17: WBPaper00026591
- vha-19: WBPaper00041266
- vha-20: WBPaper00049011
- vha-5: WBPaper00004842; WBPaper00028924
- vha-6: WBPaper00004601; WBPaper00004842; WBPaper00051450
- vha-7: WBPaper00004601
- vha-8: WBPaper00006007; WBPaper00006525; WBPaper00027625
- vhp-1: WBPaper00024218
- vig-1 (Hyaluronan/mRNA-binding protein domain-containing protein): WBPaper00006525; WBPaper00032200
- vit-1: WBPaper00000808
- vit-2: WBPaper00003831; WBPaper00000808; WBPaper00048993
- vit-3: WBPaper00000808; WBPaper00049810; WBPaper00056550
- vit-4 (Vitellogenin-4): WBPaper00000808
- vit-5: WBPaper00006525; WBPaper00000808
- vit-6 (Vitellogenin-6): WBPaper00006525; WBPaper00000808
- vms-1: WBPaper00037927
- vps-18: WBPaper00032272
- vps-32.1: WBPaper00006525; WBPaper00033139
- vps-34 (Phosphatidylinositol 3-kinase catalytic subunit type 3): WBPaper00005216
- vps-35 (Vacuolar protein sorting-associated protein 35): WBPaper00027192
- vrk-1 (Serine/threonine-protein kinase VRK1): WBPaper00006525; WBPaper00035100; WBPaper00060273
- vrp-1: WBPaper00048783
- wdr-46: WBPaper00040627
- wdr-5.1: WBPaper00032309
- wee-1.1: WBPaper00003510
- wee-1.3: WBPaper00045850
- wht-2: WBPaper00006525; WBPaper00058992
- wrn-1: WBPaper00024206
- wts-1: WBPaper00006525; WBPaper00034726; WBPaper00035180
- xbp-1: WBPaper00024285; WBPaper00029055
- xnd-1: WBPaper00029055; WBPaper00048566
- xnp-1 (Transcriptional regulator ATRX homolog): WBPaper00006525; WBPaper00024322
- xpf-1: WBPaper00006525; WBPaper00024359
- xrn-2: WBPaper00026763
- Y41D4B.25: WBPaper00004927
- Y56A3A.16 (Rubicon Homology domain-containing protein): WBPaper00059161
- yap-1 (Yes-associated protein homolog 1): WBPaper00041976
- zag-1: WBPaper00006104; WBPaper00006525; WBPaper00029055
- ZC204.12: WBPaper00027683
- zfp-1: WBPaper00005281; WBPaper00041863
- zfr-1: WBPaper00037828
- zig-10: WBPaper00049101
- zig-7: WBPaper00006525; WBPaper00031003
- zip-10: WBPaper00029055; WBPaper00029226
- ZK637.6: WBPaper00042131
- ZK795.3: WBPaper00006525; WBPaper00025169
- zmp-1: WBPaper00004481; WBPaper00013312
- zmp-2: WBPaper00036427
- ztf-1: WBPaper00027683
- ztf-2: WBPaper00006525; WBPaper00027683
- ztf-26: WBPaper00042262
- zyg-8: WBPaper00027758; WBPaper00041513

Genes expressed at this stage: WBPaper00006525 (1316):
aagr-3, aak-2, aakb-1, aakg-1, abcf-1, abcf-2, abch-1, abt-4, abt-5, abts-1, abts-2, abts-4, acbp-6, acdh-11, acdh-3, acdh-7, acds-10, acl-14, acl-2, acl-4, acl-5, acl-8, acox-1.6, acs-13, acs-20,
act-3, adah-1, add-1, adk-1, adm-4, ads-1, adss-1, adt-3, agxt-1, ahcy-1, akir-1, algn-5, alh-1, alh-10, alh-13, alh-6, alh-7, aman-1, ampd-1, amph-1, amt-3, anat-1, anoh-2, anp-1, ant-1.4,
apb-1, apb-3, apm-1, apm-3, appg-1, ari-1.4, arl-1, arl-13, arl-6, arr-1, arx-4, asd-1, asm-1, asns-2, asp-18, asp-5, atg-16.1, atg-2, atg-3, atgl-1, atn-1, atp-1, atp-2, atp-3, B0228.7,
B0250.3, B0280.7, B0285.3, B0511.6, bath-15, bath-41, bath-42, bath-47, best-24, best-3, bet-1, bgal-1, bli-4, blos-2, bltp-2, bltp-3B, bpnt-1, bris-1, bug-1, C01F1.6, C01G10.7, C01H6.4, C02F12.5, C03A3.2, C04B4.2,
C05C10.3, C05C8.1, C05C8.7, C05D11.5, C07G3.10, C07H6.2, C08B6.8, C08F11.1, C09E9.1, C10G8.8, C11D2.4, C13F10.7, C15C8.7, C16C10.1, C16C10.4, C17H11.6, C17H12.11, C18F10.2, C18F10.7, C23G10.10, C23H4.6, C25E10.12, C27C12.4, C27F2.10, C29G2.2,
C29H12.2, C30F12.2, C32E8.9, C32F10.8, C35D10.12, C36E8.4, C37C3.2, C39F7.1, C45G9.10, C45G9.11, C47E12.10, C50B6.7, C50C3.5, C50D2.2, C50D2.7, C54D10.10, C55H1.1, C56G2.4, C56G2.9, cal-4, cap-1, cap-2, cash-1, cav-2, cbpl-1,
cca-1, ccb-1, ccdc-47, ccpp-6, cct-2, cct-4, cct-7, cdc-73, cdgs-1, cdk-12, cdo-1, cdr-2, cdr-6, ced-12, ceh-51, ceh-84, ceh-86, cel-1, cerk-1, cest-31, cex-1, cex-2, cfh-1, cfim-1, cfim-2,
cft-1, cgt-3, che-11, chil-10, chin-1, chpf-1, chtb-2, cids-1, cit-1.2, ckb-2, clec-159, clec-5, clec-52, clh-5, clic-1, cln-3.2, clp-9, cls-1, cmk-1, cnep-1, cnnm-3, cnt-2, col-129, col-89, copa-1,
copb-1, copd-1, coq-3, cox-17, cox-6A, cpb-3, cpd-1, cpna-2, cpsf-2, cpsf-3, cpt-1, cpt-2, cra-1, crh-2, cri-2, crim-1, crn-2, crn-6, csn-5, ctps-1, cts-1, cubn-1, cul-3, cup-5, cyk-4,
cyp-14A3, cyp-29A2, cyp-34A9, cyp-37A1, D1054.1, D2007.2, D2030.2, D2045.9, D2096.11, daam-1, dapk-1, dcp-66, dct-18, dct-6, ddx-17, ddx-19, decr-1.1, denn-4, depd-5, dgk-1, dhc-1, dhhc-4, dhhc-6, dhs-19, dhs-9,
did-2, dis-3, div-1, dlat-1, dlc-1, dnc-5, dnj-10, dnj-12, dnj-20, dnj-25, dnj-27, dnj-28, dnj-4, dnj-7, dnj-9, dock-11, dog-1, dohh-1, dop-4, dop-6, dpf-2, dpf-5, dpf-6, dpy-11, dpy-14,
drag-1, drd-1, drn-1, dsh-1, dsh-2, dyf-2, dyf-3, dyf-5, dyf-7, dylt-2, dys-1, E02D9.1, eat-17, ech-1.2, ech-5, eef-1A.1, efhd-1, EGAP798.1, egl-19, egl-3, egli-1, eif-1.A, eif-2A, eif-2Bepsilon, eif-2gamma,
eif-3.B, eif-3.E, eif-3.H, eif-3.L, eif-6, elo-1, elo-3, elt-7, emb-5, emr-1, enol-1, enpl-1, epc-1, epg-3, epg-6, ephx-1, ept-1, erd-2.1, erfa-3, ergi-1, erp-44.1, etfa-1, exc-6, exos-1, F01F1.15,
F01G4.6, F07A11.4, F08F8.7, F08F8.9, F08G12.1, F09E10.6, F09E5.3, F09G2.8, F10E7.5, F10E9.11, F11A10.5, F11F1.1, F13E6.1, F13H10.1, F16A11.1, F19B6.1, F20D6.11, F20H11.4, F21G4.1, F22F7.2, F23F1.5, F25B5.6, F25F2.1, F26A1.1, F26A1.7,
F26F4.6, F26H9.5, F28A10.1, F28F5.6, F33H2.3, F34H10.4, F35A5.8, F35D11.3, F35G12.12, F35G2.1, F36D4.5, F36F2.1, F37H8.5, F38A1.8, F38A5.2, F38E9.1, F39H11.1, F40F8.1, F40F9.10, F41E6.5, F41E7.9, F42A10.6, F43B10.1, F44B9.10, F45F2.9,
F46H5.4, F47B7.2, F47D12.6, F48E8.3, F48G7.10, F52D10.2, F53A9.1, F53A9.8, F53B1.2, F53C11.5, F53E10.1, F53E4.1, F54D8.6, F54G2.1, F55B11.3, F56C11.3, F56C9.10, F58B3.4, fat-2, fath-1, fbp-1, fbxa-57, fbxc-20, fce-1, fdr-1,
fdx-2, fhod-1, flp-21, flp-34, flp-5, fmo-1, fmo-3, fmo-4, folt-1, fpn-1.2, frl-1, frm-2, frm-4, frm-8, fubl-1, fust-1, fzo-1, gale-1, gana-1, gcc-1, gck-4, gcst-1, gcy-18, gcy-28, gcy-5,
gda-2, gdh-1, gei-1, gex-5, gfat-1, ggtb-1, gid-1, gipc-1, gipc-2, git-1, glc-3, glc-4, gldc-1, gldi-7, glna-2, glod-4, glrx-10, gna-1, gna-2, gon-2, got-1.2, gpa-10, gpa-6, gpa-7, gpa-8,
gpc-1, gpdh-2, gpi-1, gpx-1, gpx-5, gpx-6, grd-10, grd-15, grd-16, grd-6, grk-1, grl-1, grl-19, grl-2, grl-24, grl-25, grl-3, grp-1, gsnl-1, gsp-1, gspd-1, gss-1, gst-10, gst-33, gst-38,
gtf-2H4, gtl-1, gyg-1, H27A22.1, hadb-1, haf-4, haf-7, haf-9, haly-1, heh-1, hel-1, hinf-1, his-24, his-41, his-44, his-61, hlh-30, hlh-34, hlh-6, hmg-11, hmit-1.3, hmp-1, hmt-1, hnd-1, hosl-1,
hot-4, hpd-1, hphd-1, hpo-11, hpo-27, hpo-29, hrg-13, hsb-1, hsp-1, hsp-70, hum-1, hum-5, hyl-1, idh-1, idha-1, idhb-1, idpp-1, ift-20, ift-81, ifta-1, igcm-1, imp-1, imph-1, impt-1, ins-17,
ipla-6, isp-1, istr-1, ivd-1, jac-1, jhdm-1, K04F10.2, K05D4.9, K06H7.1, K06H7.7, K07B1.4, K07E3.4, K07H8.2, K08E7.8, K11C4.2, K12H4.5, kap-1, kars-1, kbrl-1, kdin-1, kel-20, kel-3, kin-1, kin-18, kin-19,
kin-5, klc-2, klp-13, klp-20, klp-4, klp-6, klu-1, krr-1, lagr-1, larp-1, lbp-1, ldh-1, ldp-1, lec-11, let-653, let-754, let-756, let-92, lev-9, lgc-38, lgc-56, lhpp-1, lias-1, lin-1, lin-10,
lin-13, lin-22, lin-24, lin-28, lip-1, lipl-1, lmbr-1, lmd-3, lmtr-2, lonp-1, lpin-1, lrp-2, lst-6, ltah-1.2, lurp-1, M03E7.1, M04F3.4, M106.3, M88.3, mac-1, maea-1, magu-3, mai-2, mak-1, map-2,
maph-9, mars-1, mask-1, mbf-1, mboa-1, mboa-6, mccc-1, mcm-3AP, mcm-7, mct-6, mdt-6, mdt-8, mec-12, mec-2, mec-5, mecr-1, mel-32, metl-1, metr-1, mfsd-10, mfsd-12, mfsd-8.1, mgrn-1, mig-10, mig-23,
miro-1, miz-1, mkk-4, mks-6, mksr-1, mlc-5, mnr-1, moc-1, molo-1, mrp-2, mrp-6, mrp-7, mrpl-16, mrpl-38, mrps-16, mrps-17, mrps-23, mtch-1, mthf-1, mtm-5, mtss-1, mvk-1, myo-5, nas-1, nas-11,
nas-12, nas-14, nas-19, nas-22, nas-25, nas-27, nas-30, nas-31, nas-38, nas-39, nas-9, nath-10, nca-2, ncl-1, ndab-1, ndnf-1, ndua-12, ndua-5, nduf-7, nduf-9, nex-4, nft-1, ngp-1, nhl-1, nhl-2,
nhr-112, nhr-185, nhr-20, nhr-219, nhr-22, nhr-30, nhr-50, nhx-8, nifk-1, nipi-3, nlp-43, nmad-1, nmt-1, nmy-1, nnt-1, noa-1, nol-6, nonu-1, npp-11, npp-15, npp-18, npp-19, npp-25, npp-4, npr-13,
npr-6, nprt-1, nrd-1, nspd-9, nspg-6, nssp-7, nstp-2, nstp-4, nsy-1, nte-1, ntfc-1, ntl-2.1, ntl-3, nuo-2, nuo-3, oatr-1, obr-4, oct-1, octr-1, odr-3, odr-8, ogdh-2, orai-1, osm-1, osm-10,
ostd-1, otub-3, paa-1, pabp-2, pad-1, pak-2, pals-26, pamn-1, panl-2, pap-1, parg-1, pars-2, pas-4, pat-2, pcca-1, pcp-1, pcp-5, pcyt-1, pde-1, pde-2, pde-3, pdfr-1, pdhb-1, pdi-6, pdl-1,
peli-1, pelo-1, pgm-1, pgp-10, pgp-11, pgp-14, pgp-4, pgp-9, pgph-2, pgph-3, phac-1, phdh-1, phip-1, pif-1, pifk-1B, pitr-3, pld-1, plrg-1, pmp-1, pmp-2, pmp-5, pnk-4, pnp-1, pod-2, pole-1,
ppat-1, ppk-1, ppk-2, ppm-1.A, pptr-1, pptr-2, pqbp-1.1, pqe-1, pqn-67, pqn-82, prel-1, prk-1, prp-19, prp-8, prps-1, psme-4, pssy-1, ptb-1, ptr-19, ptr-5, pxd-1, pxmp-4, pyk-1, R02E12.4, R02F2.1,
R05G6.1, R07E5.4, R10F2.5, R11.3, R11F4.1, R12E2.13, R13H7.2, R144.10, R144.11, R166.2, R53.5, R74.7, rab-1, rab-30, rab-35, rab-6.2, ragc-1, ral-1, rap-1, rap-2, rbm-28, rbm-39, ref-1, rege-1, repo-1,
rfc-2, rga-6, rgl-1, rgr-1, rgs-1, rgs-5, rgs-9, ric-4, ric-8, riok-3, rle-1, rme-1, rnf-145, rnr-1, rol-3, rom-1, rpa-1, rpb-2, rpl-12, rpl-17, rpl-19, rpl-23, rpl-24, rpl-28, rpl-31,
rpl-32, rpl-34, rpl-7A, rpl-9, rplp-0, rpm-1, rpn-3, rpn-5, rpn-7, rpn-8, rpn-9, rpoa-2, rps-14, rps-15A, rps-17, rps-21, rps-23, rps-27, rps-29, rps-4, rpsa-1, rpt-2, rpt-3, rpt-4, rpt-5,
rpy-1, rrf-3, rskn-2, rsp-3, rsp-8, rtcb-1, rund-1, sago-1, sahd-1, sams-3, sams-5, samt-1, scav-2, scav-3, scd-1, scd-2, sdha-1, sdhb-1, sdhd-1, sec-22, sec-5, sel-15, sel-5, sel-9, ser-1,
ser-5, serp-1.1, set-16, sft-4, sftb-2, sgt-1, siah-1, sknr-1, slc-17.2, slc-17.3, slc-25A18.1, slc-25A37, slc-25A42, slc-36.1, slc-5A12, sma-10, sma-2, smc-4, smg-6, smgl-1, smk-1, sna-3, snap-1, snb-1, snf-3,
snf-5, snt-4, soap-1, soc-2, sox-3, spat-3, spg-20, spin-1, spot-1, spp-10, spt-5, sqv-7, sra-13, sra-14, sra-2, sra-20, sra-21, sra-22, sra-23, sra-25, sra-28, sra-29, sra-38, sra-39, srab-10,
srab-11, srab-12, srab-13, srab-14, srab-15, srab-16, srab-20, srab-24, srab-3, srab-4, srab-5, srab-6, srab-8, srab-9, srb-10, srb-12, srb-13, srb-16, srb-3, srb-4, srb-5, srb-7, srb-8, srbc-52, srbc-58,
srd-15, srd-36, srd-39, sre-11, sre-12, sre-16, sre-18, sre-21, sre-22, sre-23, sre-24, sre-26, sre-27, sre-28, sre-29, sre-30, sre-31, sre-32, sre-4, sre-42, sre-43, sre-44, sre-45, sre-47, sre-49,
sre-52, sre-53, sre-56, sre-6, sre-7, srg-33, srg-5, srg-62, srg-7, srg-9, srh-11, srh-128, srh-147, srh-15, srh-279, srh-28, srh-281, srh-79, srh-87, srh-92, sri-25, sri-27, sri-33, srj-24, srj-57,
srpa-68, srr-6, srsx-29, srsx-30, srsx-9, srt-20, srt-26, srt-28, srt-29, srt-38, srt-65, srt-70, sru-17, sru-19, sru-31, sru-38, srv-1, srw-103, srw-108, srw-112, srw-118, srx-102, srx-105, srx-108, srx-110,
srx-113, srx-114, srx-12, srx-47, srxa-1, srxa-14, srxa-15, srxa-3, srxa-6, srxa-7, srxa-8, srz-103, srz-13, srz-14, srz-16, srz-27, srz-42, srz-45, srz-67, srz-74, srz-94, srz-99, ssb-1, stc-1, stdh-1,
stdh-4, str-108, str-111, str-115, str-158, str-163, str-90, strt-10, sucg-1, sul-3, sulp-5, sup-12, sur-6, swan-2, swsn-4, swsn-7, syf-1, syf-3, sym-4, syx-5, syx-6, T01G1.2, T03F6.3, T04A6.2, T04B8.5,
T04C9.1, T05H10.1, T09B4.8, T09F3.2, T10B5.2, T10F2.2, T21H3.1, T22D1.3, T22H9.1, T23B12.6, T23G5.2, T24H10.1, T26C12.1, T27F6.6, T28C6.7, T28D6.4, T28D9.1, taf-5, tag-123, tag-18, tag-196, tag-243, tag-244, tag-290, tag-52,
tap-1, tars-1, tatn-1, tbc-10, tbc-11, tbc-13, tbc-16, tbc-8, tbc-9, tbcd-1, tceb-3, tdo-2, tent-5, tep-1, tgt-2, tiar-1, timm-23, tin-44, tir-1, tkr-3, tkt-1, tli-1, tlk-1, tmed-10, tmed-4,
tmem-120, tmem-189, tnt-2, toc-1, toe-4, tomm-40, tomm-7, top-3B, tpa-1, tps-1, tps-2, tre-2, tre-3, tre-4, tre-5, trhr-1, trmt-10C.2, trp-2, trpa-1, trx-3, trx-4, trxr-2, tsg-101, tsn-1, tsp-8,
ttc-1, ttc-36, ttc-37, ttc-4, ttc-7, ttm-5, ttr-8, ttyh-1, twk-46, twk-6, txt-5, tyra-3, uaf-2, ubc-1, ubc-20, ubc-3, ubql-1, ucr-2.2, ufd-3, ufm-1, ugt-58, ugt-61, ugt-8, uig-1, unc-116,
unc-122, unc-13, unc-26, unc-36, unc-41, unc-43, unc-52, unc-57, unc-6, unc-63, unc-73, unc-77, unc-89, usp-39, vamp-8, vav-1, vha-13, vha-15, vha-16, viln-1, vpat-1, vps-32.2, vps-36, vps-37, vps-52,
vps-54, vps-8, vtip-1, vwa-8, W01A11.1, W02B3.4, W02H5.8, W04B5.5, W04G3.5, W08F4.3, wdr-23, wdr-48, wdr-5.2, wht-1, wht-6, wwp-1, xbx-6, xpc-1, Y102A11A.2, Y105E8A.1, Y106G6H.1, Y108G3AL.2, Y110A7A.9, Y116A8C.3, Y119D3B.14,
Y19D10A.10, Y25C1A.13, Y32G9A.13, Y32H12A.1, Y32H12A.8, Y37E11B.5, Y38E10A.2, Y41C4A.9, Y41D4A.4, Y42G9A.3, Y43F4A.1, Y45G12C.10, Y47G6A.7, Y48A6B.8, Y48C3A.1, Y48G10A.1, Y50D7A.8, Y53C12B.1, Y54E2A.4, Y54F10AL.1, Y54G11A.2, Y54G11A.7, Y54G2A.18, Y55D9A.2, Y57G11C.20,
Y59C2A.2, Y62E10A.13, Y66D12A.7, Y69A2AR.18, Y71F9AL.9, Y73C8B.1, Y73E7A.3, Y73F4A.2, Y73F8A.5, Y75B8A.7, Y76B12C.3, Y82E9BR.14, yju-2, yop-1, ZC13.1, ZC317.1, ZC328.3, ZC373.5, ZC506.1, zig-4, zig-5, zig-8, zip-8, zipt-16, zipt-17,
zipt-7.1, ZK1067.4, ZK287.1, ZK512.2, ZK632.12, ZK632.4, ZK652.8, ZK792.1, ZK792.4, ZK829.7, ZK973.11, znf-207, znf-593, ztf-16, ztf-7, zyx-1

Genes expressed at this stage: WBPaper00000748 (9):
col-3, col-18, rol-8, col-8, col-17, col-16, col-11, col-10, col-15

Genes expressed at this stage: WBPaper00001014 (4):
myo-1, myo-2, myo-3, unc-15

Genes expressed at this stage: WBPaper00002314 (5):
- sra-1 (Serpentine receptor class alpha-1)
- sra-9 (Serpentine receptor class alpha-9)
- sre-1 (Serpentine receptor class epsilon-1)
- srg-2 (Serpentine receptor class gamma-2)
- sro-1 (G-protein coupled receptors family 1 profile domain-containing protein)
